Gata2 (GATA binding protein 2) (part 3 of 4)
Mus musculus, UniBind robust binding sites

Method: ChIP-seq peaks with a well-placed motif match, within 1000 bases of a transcription start site; from most of the collection's experiments

Genes with a site, most supported first, continued:
Gm22493, Kbtbd2, ENSMUSG00000108080, Snca, Grid2, Gm25260, Foxi3, Rmnd5a, Tgoln1, Kcmf1, Gm18402, Dnah6, Jkampl, ENSMUSG00000093964, Mir7232, Mir468, 1700009C05Rik, Tlx2, Mrpl53, ENSMUSG00000087578, Tex261, Gm43957, Spr-ps1, Noto, Smyd5,
Cct7, Pradc1, Fbxo41, Gm7542, Pcbp1, Aak1, Nfu1, Gkn1, Efcc1, Gm44210, Gp9, Gm44423, Copg1, Rpn1, Ruvbl1, Mcm2, ENSMUSG00000087799, Aldh1l1, ENSMUSG00000099662, Wnt7a, ENSMUSG00000108804, ENSMUSG00000097693, 1810044D09Rik, Lsm3, Gm15737,
Trnt1, Crbn, Setmar, Gm44101, Oxtr, Gm16161, Tada3, Arpc4, ENSMUSG00000095146, Cidec, Jagn1, Il17re, Emc3, Fancd2, Vhl, Tmem40, Rpl32, Snora7a, Plxnd1, Gm18485, Zfp637, Gm23908, Ret, ENSMUSG00000080719, Tuba8,
ENSMUSG00000107506, Gdf3, Gm26826, Clec4b1, Clec4a2, Clec4n, Clec4e, ENSMUSG00000107552, C1rb, Grcc10, Rnu7, Eno2, Spsb2, ENSMUSG00000055818, Mlf2, Tuba3a, Ltbr, Rad51ap1, Ferry3, Ccnd2, Gm18995, Parp11, Cracr2a, 4921513H07Rik, ENSMUSG00000088177,
Gm4691, Gm21893, Gm44000, Cd69, Clec2m, Clec1a, Gabarapl1, ENSMUSG00000097675, Klrk1, Dusp16, Gpr19, 2810454H06Rik, Fam234b, Emp1, Grin2b, Gm26653, Mgst1, Bmal2, Tnni3, Gm15873, Syt5, Hspbp1, Tmem150b, Ube2s, Sbk3,
Zfp579, Zfp667, ENSMUSG00000109080, Zfp582, Or6z3, Vmn2r56, Zfp329, Rnf225, Slc27a5, Mzf1, Vmn1r86, Vmn1r87, Selenow, Kptn, Inafm1, Bbc3, Zc3h4, Dact3, 9330104G04Rik, Ptgir, Pnma8c, Psg26, Gm44561, Pglyrp1, Nova2,
Nanos2, Ercc1, Nkpd1, Zfp296, Gm44659, Zfp235, ENSMUSG00000108567, Ethe1, Zfp575, Cic, Ceacam2, Gm20479, Sptbn4, Prx, ENSMUSG00000087371, Zfp60, Zfp607a, Zfp780b, Zfp850, Fcgbpl1, Eid2b, Plekhg2, 1700028B04Rik, Sycn, Mir7049,
Fbxo27, Gm44632, Zfp790, Zfp940, Gm26554, Zfp74, ENSMUSG00000063623, Gm26920, Zfp566, Alkbh6, Hcst, Etv2, ENSMUSG00000100029, Hamp2, Hamp, Scgb1b1-ps, Wtip, Garre1, ENSMUSG00000086631, Kctd15, Gm44806, 1600014C10Rik, ENSMUSG00000108332, Gm28453, AI987944,
Gm17102, Gm6872, Zfp976, Gm9266, Gm44540, Siglecl2, Zfp719, Klk8, 2310002F09Rik, Gm44707, Gm44945, Gm45127, ENSMUSG00000088439, Syt3, Emc10, Garin5a, Pold1, Myh14, Ptov1, Ap2a1, Bcat2, 0610005C13Rik, Dbp, Tmem143, Syngr4,
Odad1, Kcnc1, Ptpn5, Gm44969, Mrgpra9, Prmt3, Tubgcp5, Cyfip1, Mkrn3, Peg12, Gm44627, Gm44722, Mef2a, ENSMUSG00000109329, Gm44669, 4833412C05Rik, ENSMUSG00000109453, Arrdc4, Gm44758, Fam174b, Mrps11, Mrpl46, Isg20, Mir9-3, Pex11a,
Wdr93, Zfp710, Ttll13, Ngrn, Furin, Gm44851, Blm, Nmb, Gm44899, Ap3b2, ENSMUSG00000093107, 2900076A07Rik, Mir1839, Tm6sf1, Gm45014, Gm45867, Tlnrd1, Gm44826, Fah, ENSMUSG00000092429, Gm44704, Gm45222, Ccdc90b, Gm19761, C230038L03Rik,
Pak1, Capn5, ENSMUSG00000097749, Gm44978, Emsy, Gm45188, Gm23479, Uvrag, Arrb1, Gm18959, Ppme1, C2cd3, Gm44953, P2ry6, Gm45837, ENSMUSG00000073985, Rhog, Or55b3, Or51r1, Or52k2, Or52m1, Taf10, 4930431P19Rik, Wee1, Adm,
Ctr9, Gm55889, Galnt18, Bmal1, Pde3b, 4933406I18Rik, Calcb, Gm45017, Plekha7, Pik3c2a, ENSMUSG00000108461, Gm25683, Gprc5b, Ldaf1, ENSMUSG00000109445, Abca16, ENSMUSG00000109578, Polr3e, Scnn1b, Chp2, Nsmce1, Il21r, Nfatc2ip, Sh2b1, Eif3c,
Gm25579, Coro1a, Ppp4c, Doc2a, Ino80e, Hirip3, Taok2, Tmem219, ENSMUSG00000108617, Gm44939, AI467606, Gm18561, Sephs2, Gm44729, Kat8, Pycard, Gm45205, Trim72, ENSMUSG00000087530, ENSMUSG00000108696, Cox6a2, Inpp5f, Gm43580, Btbd16, Htra1,
Bub3, ENSMUSG00000109635, Gm45499, Ebf3, 9430038I01Rik, Ppp2r2d, Mapk1ip1, Bnip3, Nkx6-2, Adgra1, Gm4974, Gm16201, Adam8, Caly, Sprn, Or6ae1, Or13a19, Zfp941, Sirt3, Psmd13, Sct, Pidd1, Gm45416, Ap2a2, Mob2,
Dusp8, Th, Ascl2, Mrgpre, Saxo5, Stxbp2, Trappc5, Gm45231, ENSMUSG00000084633, Gm45048, Zfp958, ENSMUSG00000108941, Efnb2, ENSMUSG00000040467, Gm44956, ENSMUSG00000085573, Rab20, ENSMUSG00000096957, ENSMUSG00000092656, Sox1, Gm15347, Gm15349, F7, F10, Champ1,
Dlgap2, ENSMUSG00000098322, Gm20786, Ckap2, Vps36, Polb, Golga7, Gm45412, Tacc1, ENSMUSG00000084543, ENSMUSG00000088176, Ash2l, ENSMUSG00000110351, Gm9951, Saraf, Mfhas1, Gm6213, Fat1, Cyp4v3, ENSMUSG00000077499, ENSMUSG00000105754, Ccdc110, Casp3, Primpol, Irf2,
Gm16675, Gm5740, Clcn3, Sgo2b, Tll1, ENSMUSG00000109879, Tktl2, Atp6v1b2, Slc18a1, Lzts1, Zfp781a, Zfp866, Gmip, Gatad2a, Hapln4, Gm25906, Slc25a42, Armc6, Sugp2, Cope, Ddx49, Kxd1, Fkbp8, Ssbp4, Pgpep1,
Plvap, 1700030K09Rik, Mir7068, Mcm5, ENSMUSG00000110543, Nr3c2, 1700092C02Rik, Gm47209, Gm45430, Gypa, Smarca5, Usp38, ENSMUSG00000109664, Noazfp, Rnf150, Gm45449, Gm45778, Adgrl1, Asf1b, Gm10644, Prkaca, Misp3, Mir1199, Il27ra, Dhps,
Abcc12, Rps13-ps1, Brd7, Crnde, ENSMUSG00000109669, Herpud1, Pllp, Adgrg5, Adgrg1, Adgrg3, Gm45854, Cmtm2a, Cmtm2b, ENSMUSG00000078953, Cmtm3, Gm45843, Ciao2b, ENSMUSG00000069925, Ces2g, Ces4a, Cbfb, ENSMUSG00000110608, Cenpt, Pskh1, Psmb10,
Cdh3, Sntb2, Zfhx3, Gm38318, Mir3108, Txnl4b, Dhx38, Dhodh, Zfp821, Aars1, Exosc6, Mlkl, Kars1, Terf2ip, Adamts18, Nudt7, Pkd1l2, Sdr42e1, Necab2, Gm15898, Mthfsd, Klhdc4, ENSMUSG00000077421, ENSMUSG00000097812, Def8,
Nup133, Gm45890, Galnt2, Pgbd5, 2310022B05Rik, Sprtn, Exoc8, Egln1, ENSMUSG00000110562, Zfp1006, Gm32856, 4930433N12Rik, Gm31138, AV064505, Tmem123, Cfap300, Ccdc82, ENSMUSG00000093092, Cep57, Panx1, Vstm5, Chordc1, Fbxl12, Gm24067, Dnmt1,
Mrpl4, Fdx2, Gm49373, Kri1, AB124611, Carm1, Yipf2, Timm29, Rab3d, 1810064F22Rik, Zfp809, Bmper, Npsr1, Dpy19l1, Eepd1, B3gat1, Glb1l2, Snx19, ENSMUSG00000111109, Adamts15, Ets1, ENSMUSG00000099025, St3gal4, ENSMUSG00000088056, ENSMUSG00000110774,
Srpra, Foxred1, Rpusd4, Sir2l1, Ddx25, Pus3, Hyls1, Pate2, Pate1, Nrgn, Siae, Spa17, Tbrg1, Or8b1c, Or8b1, Gm24278, Gm48565, Gm48736, Gm48814, ENSMUSG00000111511, ENSMUSG00000087456, ENSMUSG00000093745, Pou2f3, Cbl, Hinfp,
Dpagt1, Foxr1, Treh, BC049987, Jaml, Mir7086, ENSMUSG00000096202, Gm48529, Mir7087, Bud13, Nxpe4, Ankk1, Cryab, Layn, Gm6980, Zc3h12c, Rab39a, Slc35f2, Sh2d7, Chrna3, Tspan3, Hmg20a, Peak1, ENSMUSG00000110930, Ptpn9,
Cplx3, Cyp1a2, ENSMUSG00000097604, Parp6, Gm49759, Lrrc49, 4933433G08Rik, I730028E13Rik, Kif23, Anp32a, Igdcc3, Gm19987, Aldh1a2, Gm27255, Gm27231, Gm37955, Onecut1, ENSMUSG00000065037, C920006O11Rik, Eef1a1, ENSMUSG00000111827, Htr1b, D430036J16Rik, Gm27249, Tent5a,
Gm36927, A330041J22Rik, Ripply2, Cep162, 9330159M07Rik, Gm26611, Gm38091, Zic4, Gm15493, Plscr4, ENSMUSG00000101357, Gm47168, Slc35g2, Gm37166, Wdr82, Tex264, Nprl2, Cyb561d2, Gm37850, Camkv, Gm37974, Uba7, Ndufaf3, ENSMUSG00000103103, P4htm,
Tmem89, Uqcrc1, Ccdc51, Tma7, Nme6, ENSMUSG00000070282, Map4, Cspg5, Ptpn23, Gm35715, Pth1r, Prss45, Mlh1, Epm2aip1, ENSMUSG00000097821, Cmtm7, Cmtm8, ENSMUSG00000111564, ENSMUSG00000111398, D730003K21Rik, Ctdspl, Gm2415, Plcd1, Myd88, Scn11a,
Cx3cr1, ENSMUSG00000111792, Gm47050, Slc25a38, Gm47068, ENSMUSG00000110730, 1700020M21Rik, Gm47126, Gm26797, Exosc7, Zdhhc3, Tmem158, Slc6a20b, Clcn5, Ccdc22, Gm36995, Pqbp1, Timm17b, Rbm3, Rbm3os, Tbc1d25, Lancl3, Dynlt3, Gm14512, AA414768,
Usp9x, Maoa, Efhc2, Ndufb11, Rbm10, Ube2a, Sash3, Bcorl1, Mospd1, Snord61, Fgf13, Fmr1, ENSMUSG00000098736, Cetn2, Nsdhl, Haus7, Hcfc1, Flna, Fam50a, Mtcp1, Brcc3, Cmc4, Nr0b1, Amer1, Eda2r,
Cited1, Gm14858, Tsix, Magee2, Taf9b, Cldn34c1, Timm8a1, Btk, Rpl36a, Glra4, Slc25a53, Radx, Rnf128, Gm15012, ENSMUSG00000083646, Capn6, ENSMUSG00000105967, Vcf2, ENSMUSG00000081187, Gpr143, Mageh1, 9530051G07Rik, Gm8569, Acot9, Cnksr2,
Pdha1, Rbbp7, Txlng, Kdm5d, Gm6101, ENSMUSG00000088000, Mrpl15, Tcea1, Gm5694, Sntg1, ENSMUSG00000079671, Mybl1, Sgk3, Cspp1, ENSMUSG00000088153, Sulf1, Slco5a1, Gm23169, Gm38380, Xkr9, ENSMUSG00000081201, Terf1, Gm28095, Il17a, Gm24171,
Gsta3, Gm7094, ENSMUSG00000099343, ENSMUSG00000094926, Gm36949, Ogfrl1, ENSMUSG00000101180, Gm37906, Mir6896, Mir5103, ENSMUSG00000102336, Plekhb2, Fer1l5, Lman2l, Cnnm3, Ankrd39, Vwa3b, Inpp4a, ENSMUSG00000102231, Gm37135, Mgat4a, ENSMUSG00000104365, Gm16151, Gm16152, Gm6621,
Pdcl3, Tbc1d8, Gm23722, ENSMUSG00000102471, ENSMUSG00000097083, 1700066B17Rik, Il1rl2, Slc9a4, Gm35801, Slc67a2, Gm28140, Mrps9, Gm29041, Gm37536, Gm38228, Ercc5, 4930521E06Rik, Dnah7b, Gm8326, Gm28320, Cavin2, Gm29453, Stat1, Inpp1, Ormdl1,
Pms1, Gm28778, Hecw2, Hspe1, ENSMUSG00000061863, ENSMUSG00000088353, Gm17234, Aox3, Clk1, Ndufb3, Hycc2, Gm20257, Tmem237, ENSMUSG00000097573, Cdk15, Gm29016, Gm37737, Gm37977, Fam117b, ENSMUSG00000103822, ENSMUSG00000102549, Nrp2, Ino80d, Ino80dos, Klf7,
Pikfyve, Gm5528, 4933417E11Rik, ENSMUSG00000094050, ENSMUSG00000093843, Smarcal1, ENSMUSG00000099877, ENSMUSG00000100444, Pnkd, Prkag3, Cdk5r2, Gm28294, Gm15181, Gm28387, Rnf228, ENSMUSG00000099561, Ccdc195, Gm28942, ENSMUSG00000113973, Slc19a3, Pid1, Gm28884, Dis3l2, Gm38010, Alpi,
ENSMUSG00000095281, Usp40, Ugt1a7c, Ugt1a6b, Mroh2a, ENSMUSG00000099848, Gm4753, Ackr3, Gm38277, Gm28723, Gm9991, Gm37036, Cops9, Capn10, Gm17415, Thap4, Dtymk, Gin1, B230216N24Rik, Cntnap5b, Gm28404, Relch, Pign, ENSMUSG00000089206, Phlpp1,
Gm20753, ENSMUSG00000100247, Serpinb12, Serpinb11, Gm15391, Serpinb8, Rnu4atac, ENSMUSG00000107722, Gm28466, ENSMUSG00000101179, Ralb, Tmem37, ENSMUSG00000101386, ENSMUSG00000099760, Gm15790, ENSMUSG00000086706, Pigr, Il20, Il19, ENSMUSG00000099959, Rab29, Nucks1, Elk4, Gm15849, Atp2b4,
Gm37368, ENSMUSG00000103166, Optc, Fmod, Gm38140, Tmem183a, ENSMUSG00000096712, Gm37333, Csrp1, Tnnt2, Gm37759, Gm26568, Gm37101, 4930596I21Rik, Rgs1, Ptgs2os2, Tpr, Odr4, Gm37671, Gm47996, Mir7682, Gm15479, Apobec4, Ncf2, Lamc1,
Npl, Gm28512, Teddm1b, A830008E24Rik, Gm29441, Gm9530, BC034090, Gm5532, Tor1aip1, Tor1aip2, Gm38113, ENSMUSG00000102961, Ralgps2, ENSMUSG00000101905, Gm37115, Tnr, Gm38060, ENSMUSG00000102817, Gm19057, Tnfsf18, Pigc, Gm38304, Mir199a-2, Dnm3os, Vamp4,
Fmo1, ENSMUSG00000092188, Prrx1, Gorab, Gm29500, Kifap3, Gm16587, Gm26685, ENSMUSG00000103383, Gm24637, Tada1, ENSMUSG00000103400, Mir6347, Mgst3, Gm37524, Rgs5, Uhmk1, Nos1ap, Tomm40l, Fcer1g, Ufc1, Klhdc9, Gm37756, Dusp23, Crp,
Fcer1a, Or10aa1, Spta1, ENSMUSG00000103367, Akt3, Gm26801, ENSMUSG00000103636, Gm37984, ENSMUSG00000102219, Nvl, Cnih4, Gm16539, Gm37258, Gm37516, Gm38108, Gm37223, Rab3gap2, Gm37272, A730004F24Rik, Gm37929, Kcnk2, Smyd2, Spata45, Nenf, A730013G03Rik,
Lamb3, Mir205hg, Gm38036, Plekhg1, Gm21781, Myct1, Ipcef1, Ulbp1, Nup43, Katna1, Gm30906, Stxbp5, ENSMUSG00000112146, Gm5177, Stx11, Zc2hc1b, Ltv1, Phactr2, Fuca2, ENSMUSG00000112102, Adgrg6, ENSMUSG00000019865, B230364G03Rik, Gm23892, Gm47710,
Gm18557, Gm47729, Gm47760, Heca, Ect2l, Ccdc28a, ENSMUSG00000096977, Gm4922, Gm48546, Gm33619, 4930455C13Rik, Gm5420, Sgk1, Slc2a12, Mir7663, Tcf21, Eya4, Vnn3, Vnn1, Gm36908, L3mbtl3, 9330159F19Rik, Rspo3, Gm48159, Gm48215,
Ncoa7, Hddc2, Nkain2, Gm47911, Calhm5, Gm47485, Tube1, Ccn6, Gm48486, Rpf2, ENSMUSG00000038491, Slc22a16, ENSMUSG00000111368, F930017D23Rik, Gm34481, Gm47926, ENSMUSG00000075162, Prdm1, Gm22503, ENSMUSG00000076282, ENSMUSG00000110891, Gm26016, Lin28b, Gm35430, Gprc6a,
Rfx6, Rps19-ps10, Nus1, ENSMUSG00000112376, Cep85l, ENSMUSG00000056219, ENSMUSG00000112175, ENSMUSG00000093406, Pkib, Duxf3, Micu1, Gm17148, ENSMUSG00000094824, Spock2, Psap, Unc5b, Rpl27a-ps1, Tysnd1, Gm5750, Gm47919, Srgn, Ddx50, Pbld1, Herc4, ENSMUSG00000045391,
Gm49454, 4930543I11Rik, Gm29774, Rtkn2, Cabcoco1, Gm7594, Tmem26, Gm33035, Cdk1, Mrln, Gm48022, Gm48148, Ggt5, Gstt3, Gm20441, Mif, ENSMUSG00000082234, ENSMUSG00000112721, Slx9, Sumo3, ENSMUSG00000112662, Hacl2, Casp14, Slc1a6, 2610008E11Rik,
Shc2, Gm47163, Palm, Gm48495, Plppr3, Med16, ENSMUSG00000095023, Cbarp, Midn, Fam174c, Gm15124, Gm15123, Mbd3, ENSMUSG00000104429, Rexo1, Mob3a, Izumo4, Tmprss9, Timm13, Lmnb2, Slc39a3, Sgta, Eef2, Zfr2, Hmg20b,
Zfp938, Gm4924, Nfyb, ENSMUSG00000112084, ENSMUSG00000088270, Pwp1, Prdm4, Ascl4, Gm15990, Timp3, Hsp90b1, Ttc41, ENSMUSG00000092686, Igf1, Nup37, Parpbp, Gm48476, Gm48752, Ano4, Gas2l3, Rmst, Gm18043, Lta4h, Snrpf, 4933408J17Rik,
Metap2, ENSMUSG00000087798, ENSMUSG00000111349, Ndufa12, Gm48882, Cradd, 2310039L15Rik, Gm47671, Gm33543, Eea1, Gm33981, Dcn, Lum, Epyc, Gm8633, Gm34297, Poc1b, Galnt4, Gm48768, Gm34574, Gm19007, Acss3, 9230102K24Rik, ENSMUSG00000111968, Phlda1,
Gm28592, ENSMUSG00000112430, Atxn7l3b, Gm49344, Rab3ip, Lyz2, Slc35e3, Rap1b, Saxo6, Il22, ENSMUSG00000104443, Llph, Msrb3, ENSMUSG00000111926, Gm35696, Tbk1, Gm36208, Mon2, Usp15, ENSMUSG00000099088, Gm4129, Slc16a7, Lrig3, Gm47966, Gm9111,
Gm47972, Tsfm, Mettl1, Eef1akmt3, Agap2, Arhgef25, Mars1, Gm48815, ENSMUSG00000087163, Myo1a, Hsd17b6, ENSMUSG00000111947, Baz2a, Apof, Ankrd52, Rpl41, Mir6917, Suox, Rab5b, Dgka, Bloc1s1, Or6c213, ENSMUSG00000082658, Patz1, Smtn,
Gm11032, Gm11961, Ewsr1, Rhbdd3, Gm11963, Dbnl, Pgam2, Ddx56, H2az2, ENSMUSG00000086839, Purb, Ccm2, Gm24000, Nacad, Tbrg4, Gm11982, Igfbp1, Gm11986, Fignl1, ENSMUSG00000086584, 4933406G16Rik, ENSMUSG00000084362, Ugp2, Gm12043, Gm12052,
ENSMUSG00000077621, 1700030C12Rik, Gm47279, Dema1, ENSMUSG00000055010, Vrk2, Mtif2, Rps27a, Clhc1, Stc2, 4930524B15Rik, Nsg2, Hbq1a, Fgf18, Kcnip1, Wwc1, Gm12127, ENSMUSG00000093184, Mat2b, Gm12153, Il12b, ENSMUSG00000083017, Clint1, Adam19, Sgcd,
Gm12180, Gm16170, Or2y1c, Rasgef1c, Rnf130, Sqstm1, Mir6919, Canx, Gm12660, Zfp454, Zfp354a, ENSMUSG00000093734, Gm26061, Vdac1, Gm12209, Gdf9, Septin8, Kif3a, A430108G06Rik, Irf1, Gm12224, Rapgef6, Gm2a, Atox1, 4933424L21Rik,
Gemin5, Sh3bp5l, Zfp672, Or2z2, Or2t50-ps1, Or5af1, H2bc27, Trim17, H2ac25, H2bc26, ENSMUSG00000106175, Trim11, 2310058D17Rik, Gjc2, Guk1, Flcn, ENSMUSG00000087249, ENSMUSG00000085551, Med9, Med9os, Rai1, Tom1l2, Drc3, Llgl1, ENSMUSG00000088956,
ENSMUSG00000082032, Rnf112, ENSMUSG00000087120, ENSMUSG00000085748, Zfp286, Trim16, Fbxw10, Cdrt4os1, Pmp22, ENSMUSG00000085113, Elac2, Gm12293, Map2k4, Myh3, Myh8, Ccdc42, Ctc1, Aurkb, Vamp2, Aloxe3, Cntrob, Trappc1, Kdm6bos, Mir467f, Mpdu1,
Mir1934, Gp1ba, 9230020A06Rik, Aipl1, ENSMUSG00000088747, P2rx1, Cluh, Srr, Gm28180, Mir132, Mir212, Serpinf1, Gm12336, Mir22, Gm16075, Liat1, Rflnb, Nufip2, Mir7653, Rpl23a, ENSMUSG00000065676, Pigs, Sarm1, Lgals9, ENSMUSG00000055072,
AU040972, Mir193a, Adap2, Tmem98, Ccl7, Ccl11, ENSMUSG00000081828, Rffl, Nle1, Slfn2, AA465934, Pex12, Ap2b1, Tada2a, Lhx1, Appbp2, Appbp2os, Bcas3os2, Tbx2, 2610027K06Rik, Brip1os, Tubd1, Rps6kb1, ENSMUSG00000095969, ENSMUSG00000096205,
ENSMUSG00000088184, ENSMUSG00000099291, ENSMUSG00000104856, ENSMUSG00000098641, ENSMUSG00000104896, ENSMUSG00000098925, ENSMUSG00000105115, Scpep1, ENSMUSG00000085798, Gm11494, Smim36, Gm22762, Spag9, B230206L02Rik, Wfikkn2, Cacna1g, Chad, Acsf2, Mrpl27, Eme1, Pdk2, Gm11522, Atp5mc1, Hoxb6, Hoxb5os,
ENSMUSG00000075589, Gm11537, Arhgap23, 2410003L11Rik, Mir6927, Lasp1, B230217C12Rik, Arl5c, Cdk12, Nr1d1, Wipf2, Cdc6, A830036E02Rik, Krt20, Krt39, Krtap2-20, Krtap4-22, Krtap9-5, Hap1, Odad4, Cnp, Stat5a, Plekhh3, ENSMUSG00000086347, Nbr1,
Brca1, Ccdc200, ENSMUSG00000064702, ENSMUSG00000065251, Dusp3, Cfap97d1, Mpp3, Ubtf, Slc4a1, Grn, Ccdc43, Hexim2, Arf2, Kansl1, Itgb3, Tlk2, ENSMUSG00000099681, Tanc2, Gm11653, Cyb561, Taco1, Map3k3, Strada, Ddx42, Ccdc47,
Ftsj3, Psmc5, Gh, Bptf, C330019F10Rik, Gm11649, Gm11656, Cep112, Cep112os1, E030025P04Rik, ENSMUSG00000099630, Gna13, ENSMUSG00000086733, Abca6, 4732490B19Rik, Mtnap1, 4932435O22Rik, Ttyh2, Nherf1, Fdxr, Cdr2l, Galr2, Sphkos, Snhg16, Septin9,
Tmc6, Cbx8, Tepsin, Ndufaf8, Bahcc1, Mcrip1, ENSMUSG00000053613, Gm17178, Dcxr, Gm28192, Gm11774, Cybc1, Fn3k, Asxl2, 1110002L01Rik, ENSMUSG00000112105, Dtnbos, Dnmt3a, Wdcp, Mfsd2b, Atad2b, ENSMUSG00000112404, Gdf7, Gm48076, Gm47391,
Laptm4a, Osr1, Gm48792, Gm48088, ENSMUSG00000103287, Gm40271, Gm48606, Gm48605, Lpin1, Gm48227, Gm36495, Nol10, ENSMUSG00000114024, Gm22748, ENSMUSG00000113093, Iah1, Gm47482, Rrm2, ENSMUSG00000113774, ENSMUSG00000113587, Gm25408, Fam110c, Dld, Bcap29, Gm33308,
Gm24922, Atxn7l1, Gm9368, Hdac9, Snx13, 9130015A21Rik, Gm48617, Etv1, Gm47954, ENSMUSG00000114166, Lrrn3, Pnpla8, ENSMUSG00000112795, Gm47096, Gm15901, Stxbp6, ENSMUSG00000089227, Prkd1, G2e3, ENSMUSG00000112746, Heatr5a, Gm6218, ENSMUSG00000095590, Slc25a21, Pnn,
Gm5786, Mia2, Gm24233, Gm48258, Gm24066, Gm4806, Gm527, Gm31447, Pole2, Gm47545, ENSMUSG00000095776, Vcpkmt, Sos2, Atl1, Map4k5, ENSMUSG00000113898, F730035M05Rik, Tmx1, ENSMUSG00000113302, Gm47290, Actr10, Gm47555, Jkamp, L3hypdh, 2210039B01Rik,
Gm8075, Gm11042, ENSMUSG00000113031, Ppp2r5e, Tex21, Plekhh1, 9230116L04Rik, Rdh12, Ccdc177, Slc8a3, Adam21, Gm5435, Rbm25, Gm47681, Riox1, Gm26571, Acot3, Gm5436, Fam161b, Coq6, Entpd5, Aldh6a1, Lin52, Abcd4, Pgf,
Acyp1, Zc2hc1c, ENSMUSG00000113249, Ttll5, Erg28, Gstz1, Tmed8, Samd15, Sptlc2, Gm48873, Gm8557, Snw1, Eif1ad12, Eif1ad8, ENSMUSG00000113401, Gm18631, Gm48692, Gm47684, ENSMUSG00000084566, Cep128, ENSMUSG00000086689, Gm47139, Foxn3, 1700064M15Rik, Gm47207,
Psmc1, Calm1, Gm10432, Fbln5, Atxn3, Rin3, Prima1, Gm28875, Syne3, Gm47650, Glrx5, ENSMUSG00000097847, Cyp46a1, Mir342, Yy1, Gm34220, Wars1, Wdr25, Mir543, Mir666, Gm47187, 3110009F21Rik, Rps19-ps6, Tnfaip2, Gm48248,
Zfyve21, Aspg, Mir203, A530016L24Rik, Adss1, Tedc1, ENSMUSG00000095519, ENSMUSG00000106077, ENSMUSG00000106599, ENSMUSG00000105984, Gm48618, D230030E09Rik, Abcb5, Macc1, Tasor2, Calm5, Gm47813, Akr1c14, Gm47450, Gm46401, Idi1, Gm48574, Larp4b, Lgals8, Gm18856,
Hecw1, Gli3, Gm48492, Gm48503, Gm48621, Mir466i, Vps41, Amph, ENSMUSG00000076746, Trgv5, Gm47665, Or2ad1, Gpx5, Or2w2, H3c10, H4c11, H2ac15, ENSMUSG00000105580, H2bc22, H2ac22, ENSMUSG00000106281, H4c18, Zfp184, Gm11280, Gm11333,
Abt1, ENSMUSG00000113440, H4c1, H1f1, Cmah, ENSMUSG00000084788, ENSMUSG00000085603, Aldh5a1, ENSMUSG00000086448, Gm11351, A330102I10Rik, Cdkal1, Agtr1a, ENSMUSG00000081905, Gm48883, Gm48073, Serpinb6a, 1110046J04Rik, Tubb2a, Gm6129, Fam50b, Gm47157, 1700011B04Rik, 4930529N20Rik, Gm48707,
Cdyl, Gm22126, Gm48706, Rpp40, Gm48746, F13a1, ENSMUSG00000100760, Gm47734, Gm47751, ENSMUSG00000114828, Eef1e1, Slc35b3, ENSMUSG00000096932, Gm47348, Tfap2a, ENSMUSG00000114723, Elovl2, Gm26877, Gm48571, Gm10790, Gm37698, Phactr1, Gm15813, Mcur1, ENSMUSG00000113458,
Gm34084, Jarid2, Dtnbp1, ENSMUSG00000113553, Mylip, Fam8a1, Gm48581, Rnf144b, ENSMUSG00000114959, Gm36346, A330048O09Rik, ENSMUSG00000095214, Fgd3, Aspn, Omd, Nxnl2, Gm47554, Gm22806, Gm34022, Zfp346, Grk6, Fam193b, Tmed9, 1700066J03Rik, Mir6369,
Gm34354, Gm47360, ENSMUSG00000021557, ENSMUSG00000114526, Tut7, ENSMUSG00000114354, Gm48384, A530065N20Rik, Gm48397, Gm5084, Gm35333, ENSMUSG00000114663, Gm3325, Platr25, Gm5141, ENSMUSG00000113637, Mir27b, Mir23b, Mir3074-1, Mir24-1, Gm53045, Cdk20, ENSMUSG00000113696, Gm31218, Slc71a2,
Gm17938, Zfp58, Zfp738, Gm48556, Adcy2, ENSMUSG00000113121, ENSMUSG00000098227, Tent4a, Srd5a1, Nsun2, Gm17108, ENSMUSG00000113790, Med10, Cep72, Slc9a3, Gm5626, Cast, Arsk, Skic3, Gm48639, Arb2a, Nr2f1os, Gm48402, Gm46388, 9330111N05Rik,
Gm4211, Cetn3, Cox7c, Gm37708, Rps23, Gm29540, A830009L08Rik, Acot12, 4833422C13Rik, Zcchc9, ENSMUSG00000082488, Msh3, Dhfr, Fam151b, Thbs4, Cmya5, Zbed3, Gm48712, Gm48730, Enc1, ENSMUSG00000097932, Gm34388, Tnpo1, Gm35215, H2bl1,
ENSMUSG00000114414, Map1b, Gm26559, Pik3r1, Gm19108, Srek1, Erbin, Gm47849, Nln, Sgtb, Ppwd1, Cenpk, Kif2a, AI197445, Zswim6, Smim15, ENSMUSG00000098836, ENSMUSG00000099323, Mier3, Gm15324, Gm37427, ENSMUSG00000114656, Gm48876, Gm48879, Ccno,
Gpx8, Gzmk, Gm47464, Gm47335, 1700074H08Rik, ENSMUSG00000114532, Gm48603, Slc4a7, ENSMUSG00000114419, Gm47797, Nr1d2, ENSMUSG00000083606, Rtraf, Nudt13, Ecd, Fam149b, Ap3m1, Adk, Kat6b, Dusp29, ENSMUSG00000114205, 4930519K11Rik, Gm18276, Gm47921, Mir3075,
ENSMUSG00000077081, Tasor, Erc2, Gm35217, ENSMUSG00000114815, Gm35281, Tkt, Sfmbt1, Nek4, ENSMUSG00000077212, Nt5dc2, Gm49252, ENSMUSG00000057606, Hacl1, Btd, Gm49387, Galnt15, Gm23946, ENSMUSG00000090459, Ogdhl, Ercc6, Wapl, ENSMUSG00000089901, Ptger2, Gm21010,
Ero1a, ENSMUSG00000115275, Ddhd1, Mir5131, ENSMUSG00000086124, Gm15222, Gm48910, ENSMUSG00000115410, Gch1, Dlgap5, 4930538L07Rik, 4930447J18Rik, Gm49303, ENSMUSG00000115060, Gm49310, Or4k2, Or11j4, Or11g24, Pip4p1, ENSMUSG00000115312, Rnase10, ENSMUSG00000114985, Zfp219, Gm4742, Trav3-3,
Traj42, Traj41, Traj12, Traj11, Traj2, Traj1, ENSMUSG00000096030, Homez, Ngdn, Dhrs2, Gm49021, Dhrs4, Pck2, ENSMUSG00000053588, Psme1, Cma1, Mcpt1, Mcpt9, Mcpt2, Sap18, Mir3077, Cab39l, Setdb2, Gm19716, Mtmr6,
Sgcg, Ebpl, Spryd7, ENSMUSG00000099039, ENSMUSG00000115531, Gm21021, Neil2, Pinx1, Mir124a-1hg, Fbxo16, Zfp395, Scara3, Gulo, Adra1a, ENSMUSG00000057913, ENSMUSG00000098365, ENSMUSG00000114697, ENSMUSG00000114396, Mir6950, Tnfrsf10b, ENSMUSG00000114446, Gm49288, Phyhip, Lgi3, Gm16549,
Lpar6, Sucla2, ENSMUSG00000115002, Gm4278, Siah3, Cog3, Gpalpp1, Nufip1, ENSMUSG00000115092, Ccdc122, Lacc1, Gm49003, Dnajc15, Gm48955, Akap11, ENSMUSG00000115637, Naa16, Mtrf1, Wbp4, Tdrd3, Gm49218, ENSMUSG00000115366, Klf12, Tbc1d4, Uchl3,
ENSMUSG00000095037, ENSMUSG00000114980, Pou4f1, Gpc6, Gm49033, ENSMUSG00000077661, ENSMUSG00000115146, 4930424E08Rik, Gm49031, Gm6254, ENSMUSG00000075465, Ggact, 4930594M22Rik, Nalcn, Fbxo4, Oxct1, ENSMUSG00000087221, C6, C7, ENSMUSG00000115116, Gm49095, ENSMUSG00000089966, Dnajc21, Rai14, 4930556M19Rik,
C1qtnf3, Npr3, Gm5144, Mtmr12, Gm49276, Gm5468, Gm49268, Gm6330, Trio, Gm49233, Marchf6, Cct5, Atpsckmt, Cpq, Mir599, Mir875, Spag1, Gm34150, Gm34093, ENSMUSG00000115127, Gm26766, Grhl2, Gm16136, Gm15941, Ncald,
Gm49311, Atp6v1c1, Gm45924, Baalc, Fzd6, ENSMUSG00000084562, Gm49525, Oxr1, ENSMUSG00000097232, Gm24751, Gm49439, Eny2, Nudcd1, Ebag9, ENSMUSG00000060530, Gm5472, Med30, ENSMUSG00000115137, ENSMUSG00000114969, Has2os, 9130401M01Rik, Tmem65, Tyw2, ENSMUSG00000115062, ENSMUSG00000097493,
Gm49497, Gm49014, Gm20740, ENSMUSG00000095812, Gsdmc4, Gm25628, Phf20l1, Gm17140, Gm37320, Peg13, Trappc9, Gm17189, ENSMUSG00000100880, ENSMUSG00000116380, Gm23747, Gsdmd, Sack1h, Iqank1, Scrib, ENSMUSG00000115332, Plec, Mir1942, ENSMUSG00000088128, Sharpin, Maf1,
Cpsf1, Lrrc24, Arhgap39, Zfp251, Rbfox2, Apol10b, Kctd17, Card10, Gga1, Ankrd54, Eif3l, Ddx17, Apobec3, ENSMUSG00000088219, Atf4, Gm31369, 4930483J18Rik, Mchr1, Slc25a17, Csdc2, Gm49487, Gm49502, Smdt1, Naga, Cyp2d36-ps,
Gm20324, Cyb5r3, ENSMUSG00000116416, ENSMUSG00000075511, Bik, Siral2, Gm4825, Lncppara, ENSMUSG00000115918, Gm49472, ENSMUSG00000078847, Abcd2, ENSMUSG00000087965, ENSMUSG00000097068, ENSMUSG00000109770, Gxylt1, Prickle1, Gm49445, ENSMUSG00000116058, Gm49173, Slc38a2, Gm38144, Amigo2, Senp1, ENSMUSG00000097150,
Lalba, Cacnb3, Rnd1, Fkbp11, Wnt10b, Gm49437, ENSMUSG00000116506, Lmbr1l, Kcnh3, Fmnl3, Gm16537, Gm49474, Higd1c, Gm5475, Dazap2, ENSMUSG00000097093, Fignl2, Krt4, Gm36026, Tns2, Igfbp6, Itgb7, Slc61a1, Gm49480, Pcbp2,
Map3k12, ENSMUSG00000036305, Hoxc4, Copz1, Mir148b, Pde1b, Glycam1, Zfp174, Slx4, Crebbp, Pam16, Nmral1, Nudt16l1, Gm16861, Abat, Litafd, ENSMUSG00000087982, Nubp1, Clec16a, Rmi2, Rsl1d1, 2610020C07Rik, Gspt1, Mir1945, Nde1,
Snai2, Gm49536, Mzt2, ENSMUSG00000077350, Spidr, Gm49644, Gm49595, Ypel1, Gm6440, Ccdc116, Ydjc, Tmem191, Snap29, Pi4ka, Thap7, Gm49785, Gm49684, ENSMUSG00000116777, A930003A15Rik, ENSMUSG00000099233, Klhl24, Vwa5b2, Gm49748, Eif4g1, Ephb3,
Gm49607, Tmem41a, ENSMUSG00000087979, St6gal1, Masp1, Rtp4, Gm45338, Lpp, Trp63, Gmnc, Gm32679, 4632428C04Rik, Hes1, Gp5, Gm49679, Lsg1, ENSMUSG00000116570, Gm49757, Gm49756, Gm25375, Xxylt1, Ppp1r2, Wdr53, Fbxo45, Rnf168,
Tfrc, Lrch3, Iqcg, Rpl35a, Lmln, Osbpl11, Snx4, Zfp148, Slc12a8, ENSMUSG00000116916, Umps, Gm15829, Fam162a, Cd86, ENSMUSG00000116821, Gm49600, Hcls1, Fstl1, Nr1i2, Popdc2, Poglut1, Tmem39a, Zbtb20, Ccdc191, Qtrt2,
Zdhhc23, Usf3, Ccdc80, Gm16011, Phldb2, Cd96, ENSMUSG00000064932, Ift57, Gm9575, Gm29686, ENSMUSG00000095977, Gm49639, Gm15840, Olfr184-ps1, Or5ac20, 1700022E09Rik, ENSMUSG00000116574, Gbe1, Gm49660, Gm45029, Gm21816, Mir99ahg, ENSMUSG00000116730, Jam2, Atp5pf,
Gm49226, Gm32624, Gm32865, Hemk2, Gm25896, Map3k7cl, Gm33255, Cldn8, Sod1, Eva1c, Gm49727, Cfap298, ENSMUSG00000116607, Synj1, Epcip, ENSMUSG00000116782, Dnajc28, Son, Gart, ENSMUSG00000116608, Rcan1, ENSMUSG00000116964, ENSMUSG00000051297, ENSMUSG00000097139, ENSMUSG00000098983,
1810053B23Rik, 1700029J03Rik, Gm30695, Dop1b, Hlcs, Gm6599, Gm37259, ENSMUSG00000085329, Get1, ENSMUSG00000117039, Mx2, B230307C23Rik, ENSMUSG00000097874, A630089N07Rik, Gm49798, ENSMUSG00000076038, Tmem181a, ENSMUSG00000116644, Fndc1, Tagap, Rsph3a, Prkn, Pacrg, Wtap, Thbs2,
Gm6705, BC002059, Zfp960, Riok2, Gm53028, Mir99b, Vmn1r-ps140, Vmn1r-ps144, Zfp677, 9330136K24Rik, Gm49954, Zfp983, ENSMUSG00000117070, Gm7805, Zfp944, Zfp758, Zfp945, Zfp40, Gm49092, Gm53023, Kremen2, Flywch1, Gm16275, Atp6v0c, Ccnf,
D330041H03Rik, Bricd5, Mlst8, Syngr3, Tbl3, Hagh, Fahd1, Spsb3, Nubp2, Mapk8ip3, Clcn7, Unkl, Prss28, Sox8, Cerox1, 4930541O19Rik, Gm50312, Fbxl16, Jmjd8, Pigq, Nhlrc4, Capn15, Mrpl28, Gm49983, Pdia2,
Gm50013, Gm50274, Cuta, Gng5c, Gm16195, Fgd2, Tmem217b, Rnf8, ENSMUSG00000098374, ENSMUSG00000117376, Gm20161, Gm50244, Gm50245, Dnah8, 1700097N02Rik, Gm50249, Gm50102, Wdr4, Gm50103, Pknox1, ENSMUSG00000093323, Gm50455, ENSMUSG00000088406, Wiz, Cyp4f41-ps,
Zfp472, Zfp952, Zfp563, Actl9, Gm20507, C2, Gm20547, Gtf2h4, ENSMUSG00000092368, Ppp1r11, Or12d12, Gm49836, Rhag, ENSMUSG00000098082, 9130008F23Rik, Adgrf4, 1700071M16Rik, Enpp4, Cdc5l, B230354K17Rik, Slc29a1, F630040K05Rik, Cul9, Mir6976, Ptk7,
Usp49, Prickle4, Frs3, Foxp4, Treml4, Treml2, Oard1, Tspo2, ENSMUSG00000090012, ENSMUSG00000117009, Dazl, Gm9214, Gm6919, Yju2, Gm16712, Shd, Chaf1a, Ubxn6, Sema6b, Uhrf1, Nrtn, Alkbh7, Gtf2f1, ENSMUSG00000109739, Trip10
